# KLF14 (KLF transcription factor 14)

Organism: Homo sapiens
Source: ChEA3 tissue library, heart
Content: genes co-expressed with the factor in samples of this tissue

Co-expressed genes (300):
SHISA4, RP11-386I14.2, SSTR5, B3GALT4, TMEM120A, RAB4A, IGKV1-9, DNLZ, F8A1, CISD3, CSDC2, FDX1, LMO1, KCNAB2, UQCRFS1, ETFA, UBL4A, CRIP3, INSYN1, TCN2, KGD4, RP11-293B20.2, CHPT1, HSPB6, CISD1,
HPR, PRSS36, PLEKHF1, PCP4, COQ8A, MGST2, TYRP1, RP11-492D6.3, ZNF541, RAB6B, COXFA4, SELENOK, MRPS33, ZNF602P, RP11-666A20.3, SCN10A, DDO, IGHV1-2, IGLV7-43, LPAR5, PRADC1, ACADS, HIGD1B, CFAP77, RP11-599B13.6,
S100A1, TMEM70, CLCN3P1, TCAP, NDUFB6, S1PR4, BCL7B, CCDC107, OXCT2, ST6GALNAC2, TOMM40L, SUCLG1, CCDC184, FXN, COX5A, HOGA1, HAPLN2, IGHD, DYNLL2, SMIM20, IGHV3-7, CTBP2P4, CPTP, CTSH, PNPLA2,
HRCT1, RNF208, LYNX1, ST6GALNAC1, NOC2LP1, CIMIP2C, TFF3, ITPK1, TDRD9, MRPL33, MTCYBP13, RILP, MRPL34, IGHV1-69, HSPB2-C11orf52, NR0B2, NINJ1, CRYAB, DUSP13B, ATP5MG, IGKV3D-20, BHLHE22, DHRS7B, MPC2, MARCHF9,
CYSTM1, RAMP1, PGP, CCDC63, DBNDD2, ASB12, PEBP4, C6orf136, SPR, SPRYD3, NDUFA8, CLEC3B, COX4I2, SYNDIG1, UQCRQ, RTN4IP1, CIB1, TUSC1, FUNDC2, ECH1, RAMP3, POLR2J, DMPK, ANKRD2, SURF1,
LDHD, HMOX2, GMPR, UQCC5, MTND5P9, ECSIT, A4GALT, EIF4A2P1, GATB, NDUFAF1, IGFLR1, CAV3, CLTB, FTH1P19, PLAAT3, GMNC, ZNF865, AQP3, COMTD1, DBI, SYN1, GPX3, RP11-178L8.4, DDX28, FCMR,
GALNT17, SRL, SERPINB6, CTBP2P6, IGHV4-34, NDUFB4, LYPD2, NDRG4, MTCYBP4, TIMM8B, MRPL57, MLX, MMP28, ADI1, IGKV1-17, CHADL, FGFBP2, COQ3, MRPS18B, SERP2, TNNI3, DOK7, CMC4, FAM43B, LRRC20,
TXN2, MSRB2, CHCHD1, TUSC2, NECAB1, ITGA7, TUBA4A, AVPR2, MIEN1, UQCRB, HAX1, TRPC2, PLPP7, NDUFAB1, MB, PDCD1, CKMT2, C5orf47, CUEDC1, ZNF524, PSMD8, MRPL12, IGHV1-69-2, NUDT8, FLOT1,
HSPB8, FAM229B, THEM6, NDUFA6, SYS1-DBNDD2, NDUFS3, C16orf86, MTCYBP22, NDUFAF4, INPP5J, MRPS12, GNGT2, CH507-9B2.3, ESRRA, MICOS13, SCN1B, STOML1, C8orf82, NENF, SPRYD7, NDUFB7, CYC1, TRIM54, RP11-178C3.1, MRPL41,
RP11-216L13.16, PTGDS, TNFSF13, MSRA, ATPAF1, SLC25A11, MACROD1, PERM1, CD52, UQCRH, GOT1, RP11-195F19.29, PPP1R3F, NALF2, UBE2QL1, LCN6, HINT2, AIFM2, GADD45GIP1, MRPS17, CCL23, SIRT3, CES2, GTF3A, WFS1,
GNA15, POMGNT2, MSRB1, THNSL2, RGCC, PROB1, RP11-730A19.9, GPD1L, MYPOP, LAD1, ALKBH7, ACOT1, C3orf18, SMYD2, FAM174A, ANXA11, AZGP1, FAM50B, POMC, COX17, RPSAP70, TACO1, SLC6A8, VN1R93P, CMC1,
ATP5MC1, CKB, IP6K3, LYSMD2, FBP1, MAF1, IGLV2-14, AVP, RP11-234B24.6, MARCHF2, IDH3A, TIMMDC1, FCN2, SLC26A9, EIF4E3, TCF15, UQCR11, CH507-9B2.9, NOL3, C20orf202, CLYBL, TST, ANAPC16, LSM10, IRF5
